Organism: Homo sapiens
Source: TargetScanHuman 8.0
Method: default predictions from seed matches in 3' UTRs; a lower score predicts stronger repression

Cumulative weighted context++ score -0.4 or lower (5):
- ZMYND8 (zinc finger MYND-type containing 8)
- PAK5 (p21 (RAC1) activated kinase 5)
- HERPUD1 (homocysteine inducible ER protein with ubiquitin like domain 1)
- NSMF (NMDA receptor synaptonuclear signaling and neuronal migration factor)
- GLCCI1 (glucocorticoid induced 1)

Score from -0.4 to -0.2 (7):
- WWC2 (WW and C2 domain containing 2)
- IRS1 (insulin receptor substrate 1)
- PLXNB2 (plexin B2)
- PCF11 (PCF11 cleavage and polyadenylation factor subunit)
- KAT6B (lysine acetyltransferase 6B)
- EFHD2 (EF-hand domain family member D2)
- CSNK2B-LY6G5B-1181

Score weaker than -0.2, or not scored (4):
NRARP, LRP6, ITGA6, SSBP3

microRNA family: miR-487-3p (seed AUCGUAC)
Members: hsa-miR-487b-3p AAUCGUACAGGGUCAUCCACUU
